Organism: Homo sapiens
Source: Harmonizome dataset HMDB Metabolites of Enzymes
Set type: metabolite
Association: protein-metabolite associations by manual literature curation
Measurement: association by literature curation

Genes (26):
LIPG, APOC2, PNLIPRP3, DGAT2, PNPLA3, LIPC, P4HB, GPAT3, CES1, LPL, MOGAT1, PNPLA4, DGAT1, MGLL, PLB1, PLIN4, MOGAT3, LIPF, MTTP, PNLIPRP1, PNPLA2, PNLIPRP2, LIPE, PNLIP, MOGAT2,
CEL

Set: TG(22:6(4Z,7Z,10Z,13Z,16Z,19Z)/18:2(9Z,12Z)/22:6(4Z,7Z,10Z,13Z,16Z,19Z))[iso3]
Link: http://www.hmdb.ca/metabolites/HMDB10557
